brachydactyly type E1
Homo sapiens, Alliance of Genome Resources disease annotations

A brachydactyly characterized by shortening of the fingers, mainly in the metacarpals and metatarsals, that has material basis in heterozygous mutation in the HOXD13 gene on chromosome 2q31.

Identifier: DOID:0110972
Synonyms: BDE1; BRACHYDACTYLY SYNDROME TYPE E
Parent terms: is a genetic disease; is a Congenital Foot Deformities; is a Congenital Hand Deformities; is a Brachydactyly, Type E
Evidence codes: IAGP association of genotype and phenotype

Associated genes (1):
- HOXD13 (homeobox D13): implicated, IAGP
